Gene set: c-reactive protein
Species: Homo sapiens
Database: Harmonizome dataset GAD Gene-Disease Associations
Description: disease cluster belonging to disease group immune (Genetic Association Database)
Set type: disease
Association: gene-disease associations curated from genetic association studies
Measurement: genetic association by data aggregation from genome-wide association and other genetic association studies

Genes (90):
DCLK1, AIG1, FUT9, APOE, TDRP, MFSD2B, KLHDC4, IL6R, CNTN4, DNER, LOXHD1, HMBOX1, P4HA3, STX8, TGFBR3, ACE, GRK3, CRP, AP3D1, IL6, ENTREP1, PTPN2, EFNA5, GALC, PRDM10,
TRPV1, TTC21B, DMD, LEPR, PARD3B, SPMIP7, BCL7B, RGS6, SNX29, DNAH6, C1orf87, CSMD3, KCNQ3, HNF4A, ARL5B, ULK4, KIAA1217, RNF150, NPAS3, ASIC2, CACNB2, SPARC, ERICH3, EPHA4, SPPL3,
NXPH1, WWOX, SUSD4, ALB, ANO3, FEM1C, TENM1, MGLL, CACNA2D1, TOMM40, IL1B, CCL4, TBCA, INPP4B, CDH18, NKAIN2, LDLRAD4, LYRM4, GCKR, SNCA, CCM2, HTR4, DCHS2, APOC1, UHRF2,
NOD1, JMJD1C, NLRP3, KCNT2, RORA, CD14, KIF13B, ANO6, POU6F2, GPRC6A, TNF, DPP10, RAB3GAP2, HNF1A, PTPRN2
